GO term: CSL-Notch-Mastermind transcription factor complex
Species: Mus musculus
Database: Gene Ontology annotations
Description: A DNA-binding transcription factor complex consisting of CSL and mastermind proteins in complex with the cleaved, intracellular domain of Notch. It is required for both repression and activation of Notch target genes.
Identifier: GO:1990433
Synonyms: CSL-NotchIC-MASTERMIND complex
Parent terms: is a RNA polymerase II transcription regulator complex
Aspect: cellular component
Evidence codes: IEA electronic annotation; ISO sequence orthology

Genes annotated directly (3):
- Maml1 (mastermind like transcriptional coactivator 1): part of, IEA; ISO
- Notch1 (notch 1): part of, IEA; ISO
- Rbpj (recombination signal binding protein for immunoglobulin kappa J region): part of, IEA; ISO
